primary ciliary dyskinesia 22
Drosophila melanogaster, Alliance of Genome Resources disease annotations

A primary ciliary dyskinesia that is characterized by autosomal recessive inheritance with outer and inner dynein arm defect, recurrent respiratory infections, persistent rhinosinusitis, otitis media, chronic cough, variable presence of situs abnormalities, and has material basis in homozygous or compound heterozygous mutation in the ZMYND10 gene on chromosome 3p21.

Identifier: DOID:0110597
Synonyms: CILD22; primary ciliary dyskinesia 22, with or without situs inversus; ZMYND10-RELATED CONDITION
Parent terms: is a primary ciliary dyskinesia
Evidence codes: IEA electronic annotation

Associated genes (1):
- Zmynd10 (Zinc finger MYND-type containing 10): implicated via orthology, IEA based on ZMYND10 (Hsa), Zmynd10 (Mmu)
